Organism: Mus musculus
Source: Alliance of Genome Resources disease annotations
Further genes annotated only to more specific terms: 398
Evidence codes: IEA electronic annotation

Associated genes (5):
- Pdgfra (platelet derived growth factor receptor, alpha polypeptide): marker via orthology, IEA based on PDGFRA (Hsa)
- Pgr (progesterone receptor): implicated via orthology, IEA based on PGR (Hsa)
- Tert (telomerase reverse transcriptase): marker via orthology, IEA based on TERT (Hsa)
- Nkx2-1 (NK2 homeobox 1): implicated via orthology, IEA based on NKX2-1 (Hsa)
- Flt1 (FMS-like tyrosine kinase 1): marker via orthology, IEA based on FLT1 (Hsa)

Disease: uterine disease
A female reproductive system disease that is located in the uterus.
Identifier: DOID:345
Synonyms: uterine diseases
Parent terms: is a female reproductive system disease
Child terms with annotated genes: McKusick-Kaufman syndrome (1); endometritis (5); endometrial disease (208); adhesions of uterus (2); cervix disease (237); endometriosis of uterus (3); placenta disease (38); Uterine Neoplasms (367)
